regulation of synaptic transmission, glutamatergic
Xenopus laevis, Gene Ontology annotations

Any process that modulates the frequency, rate or extent of glutamatergic synaptic transmission, the process of communication from a neuron to another neuron across a synapse using the neurotransmitter glutamate.

Identifier: GO:0051966
Parent terms: is a modulation of chemical synaptic transmission
Regulates: regulates synaptic transmission, glutamatergic
Aspect: biological process
Evidence codes: ISS sequence or structural similarity

Genes annotated directly (2):
- fxr1.L (FMR1 autosomal homolog 1 L homeolog): acts upstream of or within, ISS
- fxr1.S (FMR1 autosomal homolog 1 S homeolog): acts upstream of or within, ISS
